# negative regulation of urine volume (GO:0035811)

Organism: Mus musculus
Source: miEAA, GO Annotations indirect mature

microRNAs (25):
mmu-miR-207, mmu-miR-466i-5p, mmu-miR-466l-5p, mmu-miR-182-5p, mmu-miR-181a-5p, mmu-miR-129-5p, mmu-miR-466k, mmu-miR-185-5p, mmu-miR-9-5p, mmu-miR-511-5p, mmu-miR-466d-5p, mmu-miR-3064-5p, mmu-miR-3089-5p, mmu-miR-1a-3p, mmu-miR-133a-3p, mmu-miR-3085-3p, mmu-miR-466a-3p, mmu-miR-223-3p, mmu-miR-24-3p, mmu-miR-7b-5p, mmu-miR-206-3p, mmu-miR-1195, mmu-miR-30e-5p, mmu-miR-882, mmu-miR-3473a
